Mo-T
Homo sapiens, Harmonizome dataset Sanger Dependency Map Cancer Cell Line Proteomics

cell line derived from Other Blood Cancers Tumour (Cell Model Passports, SIDM00623)

Link: https://cellmodelpassports.sanger.ac.uk/passports/SIDM00623
Set type: cell line
Association: gene-cell line associations by differential expression of genes across cell lines
Measurement: protein expression by mass spectrometry

Higher abundance (98):
ABRACL, ACTR1B, ALDH7A1, ANKRD10, ARAP1, ARL14EP, BACC1, BIN1, C9orf40, CD40, CD58, CETN3, CIAPIN1, CLSPN, CRIP1, CSK, DNAJA1, DNAJB14, EFR3A, ELAC2, EML1, EXOSC5, FNBP1, FRG1, GNL3L,
GRB2, GSK3B, GTF2B, HABP4, HSPA6, INTS2, IRAK1, IRF2BPL, IRF5, IRGQ, ITPK1, JUNB, JUND, KIF2A, LOC102723922, LSP1, LYSMD2, MAPKAPK2, MCRIP2, MEAF6, MSRA, NAAA, NAALAD2, NDRG2, NFATC2,
NFKB1, NFKB2, NOTCH1, NPM1, OVCA2, PADI2, PDCD2L, PHPT1, PITPNA, PRKAR1B, PRKCD, PRMT3, PRR12, RABGGTA, RAPGEF1, RBM19, RBM38, REL, RHOG, RPL11, RPL12, RRP36, SATB2, SELENBP1, SERPINA10,
SH3BP1, SMARCA2, SNX11, SNX22, SNX30, SPDL1, SSU72, STAT5A, STK4, TBC1D10A, THOP1, TIGAR, TNFAIP8, TP73, TPMT, TRAF1, TUB, UNC119, UNC45A, VASP, XIRP1, ZC3HAV1, ZNF593

Lower abundance (98):
- RAB10 (RAB10, member RAS oncogene family)
- PTP4A1 (protein tyrosine phosphatase 4A1)
- LDAH (lipid droplet associated hydrolase)
- TCOF1 (treacle ribosome biogenesis factor 1)
- MCCC1 (methylcrotonyl-CoA carboxylase subunit 1)
- GNAS (GNAS complex locus)
- RPN2 (ribophorin II)
- RBMXL1 (RBMX like 1)
- HLTF (helicase like transcription factor)
- TIMM9 (translocase of inner mitochondrial membrane 9)
- CTNNB1 (catenin beta 1)
- SAR1B (secretion associated Ras related GTPase 1B)
- SACM1L (SAC1 like phosphatidylinositide phosphatase)
- TECR (trans-2,3-enoyl-CoA reductase)
- SPTAN1 (spectrin alpha, non-erythrocytic 1)
- SERPINH1 (serpin family H member 1)
- TSPAN14 (tetraspanin 14)
- ADD2 (adducin 2)
- RABL3 (RAB, member of RAS oncogene family like 3)
- TOP3A (DNA topoisomerase III alpha)
- ZKSCAN1 (zinc finger with KRAB and SCAN domains 1)
- CTBP2 (C-terminal binding protein 2)
- FMN2 (formin 2)
- PALS2 (protein associated with LIN7 2, MAGUK p55 family member)
- LRRC37A5P (leucine rich repeat containing 37 member A5, pseudogene)
- LOC105375028 (uncharacterized LOC105375028)
- RAB2A (RAB2A, member RAS oncogene family)
- CTSB (cathepsin B)
- F11R (F11 receptor)
- VKORC1 (vitamin K epoxide reductase complex subunit 1)
- SLC25A10 (solute carrier family 25 member 10)
- HIBADH (3-hydroxyisobutyrate dehydrogenase)
- NUCB2 (nucleobindin 2)
- PAWR (pro-apoptotic WT1 regulator)
- PVR (PVR cell adhesion molecule)
- CEBPZOS (CEBPZ opposite strand)
- CAPN7 (calpain 7)
- SCOC (short coiled-coil protein)
- URM1 (ubiquitin related modifier 1)
- ATG5 (autophagy related 5)
- SPTBN2 (spectrin beta, non-erythrocytic 2)
- B4GALT5 (beta-1,4-galactosyltransferase 5)
- R3HCC1 (R3H domain and coiled-coil containing 1)
- ZMYM4 (zinc finger MYM-type containing 4)
- DHX36 (DEAH-box helicase 36)
- TMEM209 (transmembrane protein 209)
- PPP4R1 (protein phosphatase 4 regulatory subunit 1)
- STT3A (STT3 oligosaccharyltransferase complex catalytic subunit A)
- CORO1B (coronin 1B)
- SEC63 (SEC63 protein translocation regulator)
- FAM169A (family with sequence similarity 169 member A)
- DHRS4 (dehydrogenase/reductase 4)
- TM9SF4 (transmembrane 9 superfamily member 4)
- PTPRK (protein tyrosine phosphatase receptor type K)
- HOXC10 (homeobox C10)
- CTNND1 (catenin delta 1)
- VCL (vinculin)
- SRMS (src-related kinase lacking C-terminal regulatory tyrosine and N-terminal myristylation sites)
- TM9SF3 (transmembrane 9 superfamily member 3)
- TMED2 (transmembrane p24 trafficking protein 2)
- KDM5B (lysine demethylase 5B)
- BCAT1 (branched chain amino acid transaminase 1)
- BLVRB (biliverdin reductase B)
- LOC105375484 (uncharacterized LOC105375484)
- ZC3HAV1L (ZC3HAV1 like)
- TSC22D2 (TSC22 domain family member 2)
- TTC3 (tetratricopeptide repeat domain 3)
- KTN1 (kinectin 1)
- CRIP2 (cysteine rich protein 2)
- TOMM22 (translocase of outer mitochondrial membrane 22)
- PEX6 (peroxisomal biogenesis factor 6)
- SLC25A3 (solute carrier family 25 member 3)
- YIPF4 (Yip1 domain family member 4)
- MIOS (meiosis regulator for oocyte development)
- MON2 (MON2 regulator of endosome-to-Golgi trafficking)
- DMAP1 (DNA methyltransferase 1 associated protein 1)
- SLC25A24 (solute carrier family 25 member 24)
- RAB11B (RAB11B, member RAS oncogene family)
- TMCO1 (transmembrane and coiled-coil domains 1)
- DDOST (dolichyl-diphosphooligosaccharide--protein glycosyltransferase non-catalytic subunit)
- SPOUT1 (SPOUT domain containing methyltransferase 1)
- MFN2 (mitofusin 2)
- SNF8 (SNF8 subunit of ESCRT-II)
- ALG5 (ALG5 dolichyl-phosphate beta-glucosyltransferase)
- MAVS (mitochondrial antiviral signaling protein)
- USP9X (ubiquitin specific peptidase 9 X-linked)
- SORBS3 (sorbin and SH3 domain containing 3)
- TMEM11 (transmembrane protein 11)
- ZNF512B (zinc finger protein 512B)
- MRPL9 (mitochondrial ribosomal protein L9)
- LMAN1 (lectin, mannose binding 1)
- NR3C1 (nuclear receptor subfamily 3 group C member 1)
- HNRNPH2 (heterogeneous nuclear ribonucleoprotein H2)
- SLAMF6 (SLAM family member 6)
- RTN4IP1 (reticulon 4 interacting protein 1)
- HEXB (hexosaminidase subunit beta)
- ARF4 (ARF GTPase 4)
- QRSL1 (glutaminyl-tRNA amidotransferase subunit QRSL1)
